# CTP binding

Organism: Homo sapiens
Source: Gene Ontology annotations
Aspect: molecular function
Evidence codes: IEA electronic annotation

Binding to CTP, cytidine 5'-triphosphate.

Genes annotated directly (1):
- HSP90AA1 (heat shock protein 90 alpha family class A member 1): enables, IEA

Identifier: GO:0002135
Parent terms: is a pyrimidine ribonucleotide binding; is a anion binding
